Gene list: abnormal primitive streak morphology
Species: Mus musculus (genes given as human orthologs)
Database: Harmonizome dataset MPO Gene-Phenotype Associations
Description: anomaly in the midline ridge of the embryonic epiblast that later develops into mesoderm and endoderm (Mammalian Phenotype Ontology, MP_0002231)
Link: http://www.informatics.jax.org/searches/Phat.cgi?id=MP:0002231
Set type: phenotype
Association: gene-phenotype associations from phenotyping studies of knockout mice
Measurement: association by various assays depending on phenotype

Genes (113):
ACVR1, ACVR1B, AMN, APC, ATMIN, AXIN2, B9D1, BICC1, BMP4, BMPR1A, BMPR2, BPTF, BRCA1, C2CD3, CCDC40, CHD8, CIMAP3, CRB2, CRIPTO, DACT1, DHX9, DLL1, DNAH11, DRAP1, DYNC2LI1,
EOMES, EPB41L5, EXT1, EXT2, FGF8, FGFR1, FOXA2, FOXD3, FOXF1, FOXH1, FOXJ1, FRS2, GDF3, HEMK2, HHEX, HIRA, HNF4A, HSP90B1, HTT, IFT122, IFT172, IFT38, IFT54, IFT57, IFT88,
INTU, INVS, KIAA0586, KIF3A, KIF3B, LDB1, LEFTY2, LHX1, MACF1, MAP4K4, MBD4, MESD, MESP1, MESP2, MIXL1, MKS1, MYL1, NCKAP1, NFE2L1, NODAL, NOTO, NR6A1, NSD1, NUP133, OTX2,
PIK3C3, PKD2, PKNOX1, PLPP3, PNN, POFUT2, PRICKLE1, PRKAR1A, RAB7A, RAC1, RFX3, RPS6KA6, SALL4, SMAD2, SMAD4, SRF, SUFU, TBX6, TBXT, TCF7L1, TCTN1, TCTN2, TFAP2C, TLX2, TMEM67,
TPT1, TRIM33, TSG101, TXNRD1, UGDH, VANGL2, WDR35, WLS, WNT3, WNT5A, YAP1, ZBTB17, ZIC3
